# Joubert syndrome 33

Organism: Xenopus laevis
Source: Alliance of Genome Resources disease annotations
Evidence codes: IEA electronic annotation

A Joubert syndrome that has material basis in homozygous or compound heterozygous mutation in the PIBF1 gene on chromosome 13q21.

Associated genes (1):
- pibf1.S (progesterone immunomodulatory binding factor 1 S homeolog): implicated via orthology, IEA based on PIBF1 (Hsa)

Identifier: DOID:0080279
Synonyms: JBTS33; PIBF1-RELATED CONDITION
Parent terms: is a Joubert syndrome
